# classic galactosemia

Organism: Rattus norvegicus
Source: Alliance of Genome Resources disease annotations
Evidence codes: IEA electronic annotation; IMP mutant phenotype

A galactosemia that has material basis in homozygous or compound heterozygous mutation in the GALT gene on chromosome 9p13.3.

Associated genes (1):
- Galt (galactose-1-phosphate uridylyltransferase): implicated, IMP (Galt<em3Mcwi>) PMID:31845342; IMP (Galt<em3Mcwi>) PMID:41239942; IMP PMID:31845342; 1 more | implicated via orthology, IEA based on GALT (Hsa), Galt (Dme), galt (Dre)

Identifier: DOID:0111459
Synonyms: classic galactosemias; GALAC1; galactose 1 phosphate uridyltransferase deficiency; galactose 1 phosphate uridyl transferase deficiency disease; galactose 1 phosphate uridylyltransferase deficiency; galactosemia I
Parent terms: is a autosomal recessive disease; is a galactosemia
